Myotonic Dystrophy
Homo sapiens, Comparative Toxicogenomics Database

Identifier: MESH:D009223

Marker or mechanism genes (4):
- CNBP (CCHC-type zinc finger nucleic acid binding protein): OMIM 602668
- DMPK (DM1 protein kinase): PMID 24039817, 27030674
- NKX2-5 (NK2 homeobox 5): PMID 18084293
- STAU1 (staufen double-stranded RNA binding protein 1): PMID 27030674
